Gene list: Negative Regulation of Cytokine Production (GO:0001818)
Species: Homo sapiens
Database: Enrichr library GO Biological Process 2026
Set type: genes annotated to a Gene Ontology biological process
Resource: http://www.geneontology.org/

Genes (200):
KLHL22, C1QBP, VSIG4, F2, RPS6KA5, IL20RA, IL36RN, RELA, ZNF683, IFNG, DLL1, CIDEA, SIRPA, ZFP36, NLRC3, HAVCR2, GHRL, TRIM27, APOD, OTUD7B, CD200R1, ORM1, ACOD1, GAS6, ANXA4,
INHBA, CCR7, DHX58, BCL3, ABCD1, ILRUN, TLR4, RNF125, CR1, LGALS9, IRGM, IL37, PPARA, CACTIN, GBA1, IL23R, MEFV, EXTL3, LILRB1, LILRB4, NPLOC4, DDX56, ELANE, TWSG1, IL12B,
NFKB1, MAPKBP1, UFD1, FOXJ1, C1QTNF3, GHSR, GBP7, SLAMF1, TBX21, RNF216, LGALS9B, IL6, QKI, HMGB1, SIGIRR, FBLN1, HDAC7, NAV3, ANXA1, ABCD2, GPNMB, PRKCA, CEACAM1, NPTN, HOMER2,
TNFSF4, SRGN, GPATCH3, BTN2A2, IL10, TNFAIP3, IKBKB, KAT8, TIGIT, PDCD4, CUEDC2, AXL, APOA2, PTPN11, GPR174, TLR6, F2RL1, IL20RB, CD200, FOXP3, NLRP12, HDAC9, CUL3, FCGR2B, RAC1,
XCL1, ZC3H12A, NR1H4, OTUD5, IFNL1, BPI, LILRA5, TREM2, IRAK3, MACIR, MAP2K5, HOMER3, ATP2B1, XAF1, TYROBP, NLRP7, SELENOS, PPP1R11, STAT3, CTPS1, SYT11, NMBR, CX3CL1, BANF1, ITCH,
CD84, NMB, PTPRC, PTGER4, SLC2A10, IL19, LGR4, TRIB2, LEF1, ARRB1, MPHOSPH8, RGCC, IL23A, SSC5D, SLC11A1, IFNA2, C5AR2, IFT54, RARA, VSIR, PDCD1LG2, SFTPD, INHBB, DDIT3, CD33,
IRF2, CYLD, RBX1, RPS6KA4, APOA1, IL12A, TNFRSF21, KLF4, THBS1, PYCARD, ELF4, SARS1, PPHLN1, INHA, ZFPM1, APPL2, ADCY7, HMOX1, PRKACA, CLEC4A, FFAR4, FN1, LGALS9C, PTPN22, PRNP,
PTPN6, CHID1, CD274, ASB1, PSG9, GBP1, SMAD3, CD34, JAK3, KAT5, JAK2, PIBF1, CHRNA7, NCKAP1L, SIGLEC1, NFKBIA, N4BP1, CASP3, TASOR2, TNF, IL6R, HLA-DRB1, CMKLR1, AGER, LAPTM5
